GO term: telomerase RNA binding
Species: Drosophila melanogaster
Database: Gene Ontology annotations
Description: Binding to the telomerase RNA template.
Identifier: GO:0070034
Parent terms: is a RNA binding
Aspect: molecular function
Evidence codes: IBA biological aspect of ancestor

Genes annotated directly (3):
- Smg5 (Smg5 nonsense mediated mRNA decay factor): enables, IBA
- Nop10 (Nop10 ribonucleoprotein): enables, IBA
- Smg6 (Smg6): enables, IBA
